# immunodeficiency 36

Organism: Xenopus laevis
Source: Alliance of Genome Resources disease annotations
Evidence codes: IEA electronic annotation

A combined T cell and B cell immunodeficiency characterized by infantile or childhood onset of recurrent bacterial respiratory tract infections, lymphoproliferation, variable antibody deficiency (sometimes with hyper IgM), chronic viral infection (EBV, CMV), and autoimmunity that has material basis in heterozygous mutation in the PIK3R1 gene on chromosome 5q13.

Associated genes (2):
- pik3r1.S (phosphoinositide-3-kinase regulatory subunit 1 S homeolog): implicated via orthology, IEA based on PIK3R1 (Hsa)
- pik3r1.L (phosphoinositide-3-kinase regulatory subunit 1 L homeolog): implicated via orthology, IEA based on PIK3R1 (Hsa)

Identifier: DOID:0111949
Synonyms: activated phosphoinositide 3-kinase delta syndrome 2; activated PI3K-delta syndrome 2; APDS2; IMD36; immunodeficiency-36 with lymphoproliferation
Parent terms: is a autosomal dominant disease; is a combined T cell and B cell immunodeficiency
